# positive regulation of Arp2/3 complex-mediated actin nucleation

Organism: Canis lupus familiaris
Source: Gene Ontology annotations
Aspect: biological process
Evidence codes: IBA biological aspect of ancestor; IEA electronic annotation

Any process that activates or increases the frequency, rate or extent of Arp2/3 complex-mediated actin nucleation.

Genes annotated directly (5):
- WASF2 (WASP family member 2): involved in, IBA; IEA
- WASF1 (WASP family member 1): involved in, IBA; IEA
- FCHSD2 (FCH and double SH3 domains 2): involved in, IEA
- NCKAP1 (NCK associated protein 1): involved in, IEA
- WASF3 (WASP family member 3): involved in, IBA; IEA

Identifier: GO:2000601
Synonyms: positive regulation of actin filament branch nucleation; positive regulation of branched actin filament nucleation
Parent terms: is a regulation of Arp2/3 complex-mediated actin nucleation; is a positive regulation of actin nucleation
Regulates: positively regulates Arp2/3 complex-mediated actin nucleation
